TG(15:0/18:1(11Z)/20:5(5Z,8Z,11Z,14Z,17Z))
Homo sapiens, Harmonizome dataset HMDB Metabolites of Enzymes

Link: http://www.hmdb.ca/metabolites/HMDB43246
Set type: metabolite
Association: protein-metabolite associations by manual literature curation
Measurement: association by literature curation

Genes (34):
- APOA1 (apolipoprotein A1)
- APOA4 (apolipoprotein A4)
- APOA5 (apolipoprotein A5)
- APOB (apolipoprotein B)
- APOC3 (apolipoprotein C3)
- APOE (apolipoprotein E)
- CD36 (CD36 molecule (CD36 blood group))
- CEL (carboxyl ester lipase)
- CES1 (carboxylesterase 1)
- CETP (cholesteryl ester transfer protein)
- CPT1A (carnitine palmitoyltransferase 1A)
- CPT1B (carnitine palmitoyltransferase 1B)
- CPT2 (carnitine palmitoyltransferase 2)
- DGAT1 (diacylglycerol O-acyltransferase 1)
- DGAT2 (diacylglycerol O-acyltransferase 2)
- LIPA (lipase A, lysosomal acid type)
- LIPC (lipase C, hepatic type)
- LIPE (lipase E, hormone sensitive type)
- LIPF (lipase F, gastric type)
- LIPG (lipase G, endothelial type)
- LPL (lipoprotein lipase)
- MGLL (monoglyceride lipase)
- MOGAT1 (monoacylglycerol O-acyltransferase 1)
- MOGAT2 (monoacylglycerol O-acyltransferase 2)
- MOGAT3 (monoacylglycerol O-acyltransferase 3)
- MTTP (microsomal triglyceride transfer protein)
- P4HB (prolyl 4-hydroxylase subunit beta)
- PLB1 (phospholipase B1)
- PNLIP (pancreatic lipase)
- PNLIPRP1 (pancreatic lipase related protein 1)
- PNLIPRP2 (pancreatic lipase related protein 2 (gene/pseudogene))
- PNPLA3 (patatin like domain 3, 1-acylglycerol-3-phosphate O-acyltransferase)
- PNPLA4 (patatin like domain 4, phospholipase and triacylglycerol lipase)
- SLC27A1 (solute carrier family 27 member 1)
